TG(22:4(7Z,10Z,13Z,16Z)/18:3(9Z,12Z,15Z)/18:4(6Z,9Z,12Z,15Z))
Homo sapiens, Harmonizome dataset HMDB Metabolites of Enzymes

Link: http://www.hmdb.ca/metabolites/HMDB54850
Set type: metabolite
Association: protein-metabolite associations by manual literature curation
Measurement: association by literature curation

Genes (34):
- CPT2 (carnitine palmitoyltransferase 2)
- LIPG (lipase G, endothelial type)
- PNPLA3 (patatin like domain 3, 1-acylglycerol-3-phosphate O-acyltransferase)
- CPT1B (carnitine palmitoyltransferase 1B)
- MTTP (microsomal triglyceride transfer protein)
- LIPC (lipase C, hepatic type)
- LIPA (lipase A, lysosomal acid type)
- SLC27A1 (solute carrier family 27 member 1)
- APOE (apolipoprotein E)
- LIPE (lipase E, hormone sensitive type)
- PNLIPRP1 (pancreatic lipase related protein 1)
- DGAT2 (diacylglycerol O-acyltransferase 2)
- APOC3 (apolipoprotein C3)
- P4HB (prolyl 4-hydroxylase subunit beta)
- LIPF (lipase F, gastric type)
- PNLIP (pancreatic lipase)
- CES1 (carboxylesterase 1)
- CETP (cholesteryl ester transfer protein)
- PLB1 (phospholipase B1)
- CD36 (CD36 molecule (CD36 blood group))
- DGAT1 (diacylglycerol O-acyltransferase 1)
- MOGAT3 (monoacylglycerol O-acyltransferase 3)
- APOA5 (apolipoprotein A5)
- CPT1A (carnitine palmitoyltransferase 1A)
- MOGAT1 (monoacylglycerol O-acyltransferase 1)
- LPL (lipoprotein lipase)
- APOA1 (apolipoprotein A1)
- MGLL (monoglyceride lipase)
- PNLIPRP2 (pancreatic lipase related protein 2 (gene/pseudogene))
- MOGAT2 (monoacylglycerol O-acyltransferase 2)
- PNPLA4 (patatin like domain 4, phospholipase and triacylglycerol lipase)
- APOA4 (apolipoprotein A4)
- APOB (apolipoprotein B)
- CEL (carboxyl ester lipase)
